Inh L3-5 Vip Igdcc3 (id:315)
Homo sapiens, Enrichr library HuBMAP ASCT plus B augmented w RNAseq Coexpression

Set type: marker genes of a cell type
Resource: https://hubmapconsortium.github.io/ccf-asct-reporter/

Genes (76):
LRRC74B, CDH13, C4orf36, RBMS2, ITGA11, ARHGAP22, FER, MTHFD2P1, CCDC80, TFPI, FNDC3B, TMEM78, SHOX, NABP1, PLAUR, ANGPT2, FGF5, COL8A1, EREG, CXCL2, TCF23, STK3, SERPINE1, AXL, SAG,
EMP1, SRGAP1, ADGRF1, ADAM32, HRH1, PCDHB1, TMEM45A, MARCKSL1P2, NEDD4, INHBA, CORIN, NOX4, BTBD19, SLC38A6, PDE6A, DCUN1D3, FLRT2, MPP4, RNF217, WTIP, PATE4, TPTE2P2, TBC1D8B, PCDHGA8, MAFF,
PKD1L2, NPFFR1, OR11A1, PLA2R1, ABCA9, C10orf55, CCBE1, GRAMD4P3, VGLL3, NAV3, HNRNPA1P54, P4HA3, THBS1, CCDC122, KCNE4, CAV2, ALG11, RPLP0P2, REXO1L1P, UGGT2, HTN1, CYP27C1, F2RL2, GREM1, PLEKHA3,
OR7D2
